GO term: regulation of protein localization to centrosome
Species: Canis lupus familiaris
Database: Gene Ontology annotations
Description: Any process that modulates the frequency, rate or extent of protein localization to centrosome.
Identifier: GO:1904779
Synonyms: regulation of protein localisation to centrosome
Parent terms: is a regulation of protein localization
Regulates: regulates protein localization to centrosome
Child terms with annotated genes: negative regulation of protein localization to centrosome (3); positive regulation of protein localization to centrosome (6)
Aspect: biological process
Evidence codes: IEA electronic annotation; ISS sequence or structural similarity

Genes annotated directly (3):
- RAB11A (RAB11A, member RAS oncogene family): involved in, ISS; IEA
- CEP72 (centrosomal protein 72): involved in, IEA
- RAB11FIP3 (RAB11 family interacting protein 3): involved in, IEA

Further genes annotated to more specific terms (8):
- PARD6A (par-6 family cell polarity regulator alpha)
- NUP62 (nucleoporin 62)
- APC (APC regulator of WNT signaling pathway)
- CEP250 (centrosomal protein 250)
- UBXN2B (UBX domain protein 2B)
- GSK3B (glycogen synthase kinase 3 beta)
- NSFL1C (NSFL1 cofactor)
- BICD1 (BICD cargo adaptor 1)
